microRNA set: CCS
Species: Homo sapiens
Database: miEAA, miRTarBase mature

microRNAs (77):
- hsa-miR-10a-5p
- hsa-miR-10b-5p
- hsa-miR-122-3p
- hsa-miR-122-5p
- hsa-miR-1267
- hsa-miR-1270
- hsa-miR-129-5p
- hsa-miR-1292-3p
- hsa-miR-1303
- hsa-miR-1307-3p
- hsa-miR-143-5p
- hsa-miR-150-5p
- hsa-miR-193b-5p
- hsa-miR-2276-3p
- hsa-miR-3135b
- hsa-miR-3149
- hsa-miR-3199
- hsa-miR-3613-3p
- hsa-miR-3620-3p
- hsa-miR-3622a-5p
- hsa-miR-3652
- hsa-miR-365a-5p
- hsa-miR-365b-5p
- hsa-miR-367-5p
- hsa-miR-371a-5p
- hsa-miR-371b-5p
- hsa-miR-372-5p
- hsa-miR-373-5p
- hsa-miR-411-5p
- hsa-miR-4269
- hsa-miR-4282
- hsa-miR-4284
- hsa-miR-4423-5p
- hsa-miR-4430
- hsa-miR-4438
- hsa-miR-4531
- hsa-miR-4638-5p
- hsa-miR-4662a-5p
- hsa-miR-4676-5p
- hsa-miR-4731-5p
- hsa-miR-4740-3p
- hsa-miR-483-5p
- hsa-miR-484
- hsa-miR-504-3p
- hsa-miR-5089-5p
- hsa-miR-512-3p
- hsa-miR-5589-5p
- hsa-miR-5693
- hsa-miR-5698
- hsa-miR-575
- hsa-miR-582-3p
- hsa-miR-593-5p
- hsa-miR-597-5p
- hsa-miR-616-5p
- hsa-miR-619-5p
- hsa-miR-620
- hsa-miR-6499-3p
- hsa-miR-6501-5p
- hsa-miR-6504-3p
- hsa-miR-6506-5p
- hsa-miR-6715b-5p
- hsa-miR-6741-3p
- hsa-miR-6747-3p
- hsa-miR-6778-3p
- hsa-miR-6802-3p
- hsa-miR-6807-5p
- hsa-miR-6812-3p
- hsa-miR-6814-5p
- hsa-miR-6832-5p
- hsa-miR-6858-3p
- hsa-miR-6865-3p
- hsa-miR-7151-3p
- hsa-miR-744-3p
- hsa-miR-767-5p
- hsa-miR-7850-5p
- hsa-miR-8052
- hsa-miR-891a-3p
